Organism: Homo sapiens
Source: ChEA3 tissue library, all tissues
Content: genes co-expressed with the factor in samples of this tissue

Co-expressed genes (300):
ZBTB8A, SLC35E3, ZNF506, CA5A, ZBTB8B, OPHN1, ZNF26, RP11-307A17.2, C15orf40, PCDHB1, TRIM72, RPS6KA5, OPA3, PEX26, ZNF556, TCF23, CHST12, ORC6, METTL21A, CNR2, SAG, RP11-153I24.5, AP4S1, ZNF793, NPFFR1,
HNRNPA1P54, WDPCP, METTL2B, ZBTB25, GATD1, BCAS4, TSPAN10, RP5-1000K24.2, CDKL5, ZNF445, MCF2L2, CMB9-22P13.1, WTIP, AP1M1, OLA1P2, TSLIG3C, C2orf92, ZNF891, KPNA5, TMEM192, MPV17L, TBC1D8B, RP11-586D19.1, HCAR1, GABPB2,
KLHL33, RILPL1, TRIM73, ZNF850, GNRHR2, SLC9A4, PGBD4, L2HGDH, GEMIN6, ZDHHC24, RP11-286N22.8, ZNF716, CACNA1A, NEK5, SLC25A16, ZNF554, RP11-331G2.6, HERC2P5, EBPL, ZNF8, AC156455.2, HERC2P8, ATP1A4, TCEANC2, CRX,
SFI1, CATSPERG, USP8, IHO1, YIPF4, C4orf36, MORN3, IZUMO2, C5AR2, FAM221A, ZNF726, PKD1L2, CCNB3P1, HELB, LRRC57, ORC4, CFAP97D1, RP11-566K19.12, DISP2, CTD-2521M24.4, MPLKIP, XPNPEP3, DAPK2, STMND1, TMEM213,
USHBP1, RSKR, TRUB2, AFMID, HAP1, SPINK9, PCDHA4, NOL9, CYSLTR1, AC016712.1, MOGAT3, NMNAT1, EFCAB11, ZNF527, C2orf81, ZNF665, KCNG4, GTF2IRD2, RP11-229P13.2, CRPPA, KB-1980E6.2, RASGRP3, ZNF283, YWHAQP5, TTC7B,
SPACA6, POLR3K, ABCA9, ABCC9, MTHFD2P1, SCAND2P, PSPN, PDZD7, TLCD2, METTL2A, ZNF843, C2CD3, SH2D3A, ZNF347, TMEM212, DOCK8-AS1, TMEM266, CCDC122, AC073065.3, RHD, ZNF320, ZNF788P, PCDHA9, SHOX, CHST6,
RPP14, RP11-2I17.1, RP11-1348G14.1, TSLIG1, RP11-648O15.1, SUZ12P1, ACBD7, ZNF383, MTFMT, TRIM41, ZNF774, ALG14, RP11-111M22.2, ELOCP33, ZNF713, RPLP0P2, P2RX5-TAX1BP3, HINFP, TOGARAM2, NDUFV3, AL354828.2, SPRYD4, DHODH, RP11-15G8.1, ADAMTSL3,
OLA1P3, F2RL3, PLIN5, TAF8, MYO3B, CMC2, BTBD7P1, ZNF583, ADGRD2, SEC14L6, NUGGC, CNKSR3, LY6G5C, ZNF431, FBXO48, INO80C, MANSC1, BNIP3P37, MTND4P30, ORAI2, RP11-339B9.1, SHISA9, AGO3, MAPKAPK5, FUT2,
RP11-390M11.1, GOSR1, MARVELD3, OR7E94P, DAND5, BNIP3P28, RP1-34L19.1, KCTD19, CLN3, CEP76, KIAA1210, PCSK7, RP11-617J18.1, RP11-10O17.1, CYB5R5, FRMPD1, DMC1, AC110926.4, RAD51D, ZNF382, OPRD1, INMT, INSC, ZNF674, ZNF785,
AC111200.2, UBXN2A, DRC8, GPALPP1, DMAC2L, CHST5, NIFKP4, OR7D2, RP11-93O17.2, PDE6A, AC074019.2, SLC35A3, PPP5D1P, FTLP10, MGAT4C, AS3MT, CACNA1D, SNRNP35, ODF2L, PLA2G4C, ATXN2, SPC25, KCNMB1, ZNF397, SLC36A2,
LYPD5, GSTT4, PDCD6IPP2, SHE, GTF2IP7, ZNF100, MARVELD2, SPIRE2, SLC60A2, FAM227A, RP11-583F2.1, AP006285.1, AP006285.2, PRSS27, SCLY, GBP1P1, SMAD2, RP11-270M14.1, PPARA, CDKL1, FBXL20, ZNF791, TERB1, ZBTB20, C9orf85,
SPATA17, RP11-208P4.1, GJC1, ATP10B, HOOK3, ZNF66, VWA5B1, ZNF587, SLC29A4, RP5-994D16.11, AP003068.18, AC009967.3, MSANTD1, SLC27A5, PDE4C, ABHD1, RP11-1016B18.1, ASB3, CTD-2547L16.3, GSTO2, LRMDA, CYP27C1, RP11-473P24.2, NEDD4, RP11-354K4.1

Transcription factor: ZNF70 (zinc finger protein 70)
